Gene list: HLA-B
Species: Homo sapiens
Database: Enrichr library BioPlex 2017
Set type: proteins that physically interact with the named protein or belong to its complex
Resource: http://bioplex.hms.harvard.edu/

Genes (32):
ADAM21 ARFGEF1 ARFGEF2 ASIC4 ATP12A B2M CDC50A CLTCL1 ERAP1 FAM91A1 FIRRM HEATR6 HLA-A HLA-C HLA-E HLA-G HLA-H HTT INTS4 INTS5 LOC100507680 LTN1 NCAPH2 PDK1 PI4KA
SGSM3 SIAE TCTN2 TMPRSS11B TTC28 TUBA4A WDFY3
